Gene list: pallium
Species: Mus musculus
Database: Enrichr library Allen Brain Atlas
Set type: genes expressed above or below the brain average in a brain structure
Resource: http://www.brain-map.org/

Up-regulated or higher (301):
A2ml1, Abcb6, Abcd2, Abl2, Ablim3, Acap1, Acap2, Acvr1b, Acvr2b, Adam10, Adamts19, Adamts9, Adgrb1, Adrb1, Afap1l1, Akirin1, Alx3, Ankra2, Ap4s1, Apold1, Arf3, Arhgef25, Arhgef7, Arl15, Arpp19,
Arx, Asxl3, Atoh8, Atxn7l1, B3galt2, Bmp1, Bmp3, C16ORF91, C17ORF59, C17ORF96, C8ORF46, Cadm2, Camk1g, Capn6, Cav2, Ccdc57, Ccdc86, Cckbr, Ccl5, Ccng2, Ccnt1, Cdc26, Cdc42se2, Cdh10, Cdh12,
Cdh9, Cdhr1, Cebpe, Celf5, Cggbp1, Chmp7, Chrd, Chrnd, Cimap1c, CLEC18B, Cpa6, Creb3l4, Cry2, Csmd1, Ctnnd2, CXORF56, Cyrib, Dact2, Dcbld2, Dctn6, Dcx, Hrh2, Dkkl1, Dlgap3, Dnase1l2,
Dolpp1, Dpp4, Dpy19l1, Dr1, Dscaml1, Dtx4, Dusp14, Dusp3, Dusp6, Dyrk2, E2f8, Echdc2, Egln1, Egr2, Egr3, Enc1, Eomes, Epha4, Epha7, Exoc8, Extl1, Faah, Fadd, Fam124a, Fam131a,
Fam171b, Fam184a, Fat3, Fbln2, Fgf4, Fgfr1op2, Fhl2, Filip1l, Fosb, Foxn4, Frzb, Fyn, Gatad2b, Gbp5, Gca, Gcnt1, Gipc1, Gnb1, Gng4, Golga4, Gpd2, Gpr161, Grin2a, Gsc2, Hecw2,
Hes1, Hes5, Hmgcr, Hoxc12, Hoxd12, Hpgds, Hs3st2, Ier5, Ift56, Il17ra, Il1rn, Ing2, Inhba, Iqgap2, Itgav, Itpa, Kank3, Kcnb1, Kcnb2, Kcnh7, Kcnj4, Kcnj6, Kcnq5, Kdm5b, KIAA1107,
Klf10, Klhdc1, Klk5, Klk9, Ksr1, Lama3, Lamc2, Lct, Lgr6, Limch1, Lingo1, Lipt1, Lrrc57, Ltk, Lysmd4, Map3k10, Mapk7, Mas1, Mat2b, Mboat2, Mef2c, Melk, Hgf, Mical1, Mical2,
Midn, Mmadhc, Mras, Mtmr12, Myl4, Myo9b, Ncf2, Nectin3, Nlk, Nmb, Arc, Nol4, Npffr2, Nr4a1, Ociad2, Oip5, Otop2, Oxsm, Padi3, Pak5, Pak6, Pcdh20, Pcdhb4, Pcdhgc5, Pclo,
Pde8b, Pdk1, Pdzrn3, Per1, Pibf1, Pik3r1, Pitpnm2, Pknox2, Plekha2, Ccn3, Plxnd1, Podnl1, Polr3h, Ppfibp1, Ppid, Prex1, Prickle1, Prim1, Prpf39, Prr15l, Psmc3, Ptn, Qtman, R3hdm1, Rab11fip2,
Rab44, Rasa2, Rasal2, Rasgef1c, Rb1, Rbm7, Rcvrn, Rock2, Ros1, Rragd, Rtn4rl2, Rxrg, Sall1, Samd4b, Satb2, Scube1, Septin8, Serpinc1, Sidt1, Slc16a8, Slc35a4, Slc39a1, Slc60a1, Slc9a2, Slc9a9,
Smtnl1, Smyd5, Snai1, Sp3, Sp8, Spink8, Spry2, Srpx, Srsf6, Sstr4, Stard3, Stard8, Stx1a, Susd5, Syt16, Tbc1d30, Tbr1, Tcf4, Tcof1, Tecpr2, Thpo, Thrb, Tmem121b, Tmem132d, Tmem198,
Tmem247, Tnfrsf8, Tnnc1, Tnrc6c, Top2b, Trak2, Tspan15, Tspan5, Ttc9b, Ubtd2, Usp12, Usp46, Utp25, Vipr1, Vopp1, Vps8, Wnt10a, Xkr7, Xrcc3, Zbtb16, Zdhhc8, Zeb2, Zfp281, Zfp697, Zfp830,
ZNF43

Down-regulated or lower (300):
Aatk, Abat, Abca2, Abcc2, Ache, Acly, Acyp2, Adamts2, Adipor2, Agtr2, Akap12, Aldh1l1, Aldoc, Amy2b, Ankrd24, Ankrd34b, Ankrd55, Anln, Anxa5, Apeh, Apln, Aqp4, Arhgap36, Arhgef40, Arl10,
Arl2, Arpc2, Arrdc1, Arrdc3, Asl, Aspa, Atic, Atp11a, Atp13a4, Atp1a2, B3galt5, Baiap3, Batf, Bcam, Bcan, Bend6, Bex3, Btd, Ca2, Cachd1, Cacna2d2, Calb2, Calcb, Calcr, Carmil3,
Cast, Cct8, Cd81, Cd83, Cd99l2, Cdk5, Ciao1, Clcn5, Cldn11, Clgn, Clic6, Cmtm5, Col11a1, Col15a1, Coq7, Cp, Cpt1a, Crebl2, Crlf2, Cryab, Csrp1, Cstb, Ctif, Daam2, Ddt,
Dennd1b, Dhrs13, Dlk1, Dpysl5, Dsg3, Dtd1, Ece2, Ecel1, Echs1, Edil3, Efemp2, Eif5a2, Elovl1, Elovl5, Endod1, Entpd3, Epha8, Ephb1, Esrrg, Esyt1, Etfa, F2r, Fa2h, Fads6, FAM127A,
Fbxl13, Fgfr1, Fgfr2, Fnbp1, Fnta, Fstl1, Fzd8, Gabrg1, Gabrq, Galr1, Gatm, Gbx2, Gjb6, Gjc3, Gjd4, Gkap1, Glp1r, Glra1, Glra2, Glra4, Gltp, Glul, Gpld1, Gpr137, Gpr37,
Gpx3, Grb10, Hcn2, Hcrtr1, Hdac8, Higd1a, Hjurp, Hmga1, Hmx1, Hopx, Hs6st2, Hspb8, Htr1b, Igdcc4, Inpp5f, Insig1, Irx2, Isl1, Isyna1, Itgb1bp1, Itih3, Jkamp, Kank4, Kat2b, Kcng4,
Kctd8, Kctd9, KIAA0930, Kif5a, Klk6, Kndc1, Ldlr, Lfng, Lhx5, Lrig1, Ltbp3, M6pr, Maged2, Magel2, Maob, Map2k6, Map4k2, Ebf3, Mgp, Minar1, Mmel1, Mobp, Mog, Mrap2, Msto1,
Mag, Mtss1, N4bp2, Ndrg1, Ndrg2, Ndufs8, Nefh, Ngfr, Nit2, Nod1, Nova1, Nr2f6, Nrbp1, Nrsn2, Nsmaf, Odf4, Olig1, Opalin, Oprl1, Oprm1, Optn, Orc3, Osbpl9, Otp, P2rx5,
P2rx6, Pacs2, Paip2b, Pcolce2, Pcsk1n, Peg10, Pgm1, Pigt, Plcd1, Plcd4, Plekhg3, Plekhh1, Plod1, Plp1, Pnpo, Podxl2, Pofut2, Polr2m, Prdx1, Mbp, Prr18, Prr5l, Prrx2, Psat1, Ptgds,
Ptpn18, Pmp22, Qdpr, Qki, Rasgrp3, Rbms3, Rec8, Resp18, Ret, Rgs10, Rit2, Rnf13, Rps24, S100a16, S100b, Samhd1, Selenop, Sema4g, Sema6d, Septin4, SERPINB1, Sfn, Sgpp2, Slbp, Slc10a4,
Slc17a6, Slc18a2, Slc29a1, Slc38a1, Slc39a14, Slc4a2, Slc4a9, Slc6a11, Slc6a9, Slc8a3, Snx22, Sox10, Sparc, Stard9, Sv2c, Syt2, Tacr3, Tcf7l2, Tfpi, Tjp3, Tmbim1, Tmem106c, Tmem63a, Tnfsf14, Tnrc6a,
Tppp3, Tpra1, Trabd, Traf5, Trip4, Tsc22d4, Tspan2, Tspan6, Ttc39a, Ttyh2, Tulp4, Ubfd1, Ublcp1, Ugt8a, Unc5b, Vat1, Vat1l, Vwf, Wnt2b, Wscd1, Zcchc12, Zdhhc20, Zfhx3, Zfp423, Zfp521
